# NONHSAG024198

Organism: Homo sapiens
Source: miEAA, NPInter mature

microRNAs (5):
- hsa-miR-374a-3p
- hsa-miR-374b-3p
- hsa-miR-382-5p
- hsa-miR-495-3p
- hsa-miR-5688
